Organism: Homo sapiens
Source: TISSUES (Jensen lab), knowledge channel; confidence from 1 to 5
Aspect: BrendaTissueOBO

Genes annotated directly: confidence 4, UniProtKB-RC (31):
- ANXA6 (annexin A6)
- SH3GLB2 (SH3 domain containing GRB2 like, endophilin B2)
- ACAT1 (acetyl-CoA acetyltransferase 1)
- CS (citrate synthase)
- RRAS (RAS related)
- GNAI1 (G protein subunit alpha i1)
- ACP1 (acid phosphatase 1)
- PLIN1 (perilipin 1)
- CAV1 (caveolin 1)
- AOC3 (amine oxidase copper containing 3)
- ASB14 (ankyrin repeat and SOCS box containing 14)
- ALDH2 (aldehyde dehydrogenase 2 family member)
- HSPD1 (heat shock protein family D (Hsp60) member 1)
- DGAT2 (diacylglycerol O-acyltransferase 2)
- ACACA (acetyl-CoA carboxylase alpha)
- MRAP (melanocortin 2 receptor accessory protein)
- UQCRC1 (ubiquinol-cytochrome c reductase core protein 1)
- HADHB (hydroxyacyl-CoA dehydrogenase trifunctional multienzyme complex subunit beta)
- RSU1 (Ras suppressor protein 1)
- PNPLA8 (patatin like domain 8, phospholipase A2)
- GNAS (GNAS complex locus)
- SDHA (succinate dehydrogenase complex flavoprotein subunit A)
- CD36 (CD36 molecule (CD36 blood group))
- ANXA5 (annexin A5)
- C6orf89 (chromosome 6 open reading frame 89)
- PARVA (parvin alpha)
- ATP5F1B (ATP synthase F1 subunit beta)
- THAP1 (THAP domain containing 1)
- TPRA1
- ACAA2 (acetyl-CoA acyltransferase 2)
- EHD2 (EH domain containing 2)

Term: adipocyte
One of the fat-laden cells making up adipose tissue.
Identifier: BTO:0000443
Parent terms: part of brown adipose tissue; part of fat pad; part of white adipose tissue
